Curated Gene Ontology annotations of one organism
Evidence codes: EXP inferred from experiment

phosphoenolpyruvate mutase activity (molecular function, GO:0050188)
- frbD (Phosphoenolpyruvate phosphomutase): enables, EXP PMID:18721747

Organism: Streptomyces rubellomurinus
